Curated Gene Ontology annotations of one organism
Evidence codes: IDA direct assay

calcium ion binding (molecular function, GO:0005509)
- P85510 (Calcium-binding shell glycoprotein P29): enables, IDA PMID:18810748
- P85509 (Calcium-binding shell glycoprotein P50): enables, IDA PMID:18810748
- P85508 (Calcium-binding shell glycoprotein P95): enables, IDA PMID:18810748

shell calcification (biological process, GO:0031215)
- P85510: involved in, IDA PMID:18810748
- P85509: involved in, IDA PMID:18810748
- P85508: involved in, IDA PMID:18810748

Organism: Unio pictorum
